Disease: chronic mucocutaneous candidiasis
Species: Mus musculus
Database: Alliance of Genome Resources disease annotations
Description: A candidiasis that refers to a heterogeneous group of disorders characterized by recurrent or persistent superficial fungal infections located in skin, located in mucous membrane, or located in nail due to T-cell defects, has-agent Candida species and has symptom scaling of skin lesions, has symptom thickening of nails, has symptom swollen periungal tissue, and has symptom scarring of the scalp.
Identifier: DOID:2058
Synonyms: chronic mucocutaneous candidiases
Parent terms: is a candidiasis; is a dermatomycosis; is a nail disease
Child terms with annotated genes: immunodeficiency 31C (1); immunodeficiency 51 (1)
Evidence codes: IEA electronic annotation

Associated genes (5):
- Il17rc (interleukin 17 receptor C): implicated via orthology, IEA based on IL17RC (Hsa)
- Clec7a (C-type lectin domain family 7, member a): implicated via orthology, IEA based on CLEC7A (Hsa)
- Il17f (interleukin 17F): implicated via orthology, IEA based on IL17F (Hsa)
- Traf3ip2 (TRAF3 interacting protein 2): implicated via orthology, IEA based on TRAF3IP2 (Hsa)
- Mapk8 (mitogen-activated protein kinase 8): implicated via orthology, IEA based on MAPK8 (Hsa)

Further genes annotated to more specific terms (2):
- Il17ra (interleukin 17 receptor A)
- Stat1 (signal transducer and activator of transcription 1)
